GO term: cellular response to glycoprotein
Species: Macaca mulatta
Database: Gene Ontology annotations
Description: Any process that results in a change in state or activity of a cell (in terms of movement, secretion, enzyme production, gene expression, etc.) as a result of a glycoprotein stimulus.
Identifier: GO:1904588
Synonyms: cellular response to glycoproteins
Parent terms: is a cellular response to oxygen-containing compound; is a response to glycoprotein
Child terms with annotated genes: cellular response to Thyroid stimulating hormone (1)
Aspect: biological process
Evidence codes: IEA electronic annotation

Genes annotated directly (2):
- TSHR (thyroid stimulating hormone receptor): involved in, IEA
- NPPC (natriuretic peptide C): involved in, IEA

Further genes annotated to more specific terms (1):
- SLC5A5 (solute carrier family 5 member 5)
